oxoglutarate dehydrogenase complex
Xenopus laevis, Gene Ontology annotations

A multi-enzyme complex that catalyzes the oxidative decarboxylation of alpha-ketoglutarate (also known as 2-oxoglutarate) to form succinyl-CoA. The complex comprises multiple copies of three enzymes referred to as E1, E2 and E3: oxoglutarate dehydrogenase (lipoamide) (E1), dihydrolipoamide S-succinyltransferase (E2) and dihydrolipoamide dehydrogenase (E3). Additional proteins may also be present.

Identifier: GO:0045252
Synonyms: alpha-ketoglutarate dehydrogenase complex; dihydrolipoamide S-succinyltransferase complex; KGDHC
Parent terms: is a tricarboxylic acid cycle heteromeric enzyme complex; is a alpha-ketoacid dehydrogenase complex; is a transferase complex
Aspect: cellular component
Evidence codes: IEA electronic annotation; ISS sequence or structural similarity

Genes annotated directly (2):
- abhd11.L (abhydrolase domain containing 11 L homeolog): part of, ISS
- ogdh.S (oxoglutarate dehydrogenase S homeolog): part of, ISS

Genes annotated directly: part of, IEA (4):
dld.S dlst.S dlst.L dld.L
